Organism: Homo sapiens
Source: Enrichr library Allen Brain Atlas 10x scRNA 2021
Set type: marker genes of a cell type
Resource: https://portal.brain-map.org/

Up-regulated or higher (523):
SLC39A6, PRPS1, RCCD1, DENND2A, CDIPT, LOC105376439, ZNF618, LOC101928346, LURAP1L, INTU, DPY19L3, HDX, MSL2, ZNF565, LOC101928415, SHANK1, IDI1, ADCY3, RBM3, BTBD8, SMS, KDM2B, TENT4A, PRKCA-AS1, LGR4,
ARID1A, IKBKB, OLFM2, MRPL41, NUP54, ADH5, SLC71A1, CPQ, ZBED8L, SMARCA1, FAM238C, HIPK1, AP4B1, SEL1L, DCP2, ZKSCAN8, HMGCS1, GPR161, INSIG1, DEAF1, ARNT, RNF185, CDKL3, JPH4, ADISSP,
PHF2, EIF2AK1, LOC100506136, PTS, LOC150776, KRABD4, NECAB2, FLNB, LOC101928008, CRCP, EIF1AX, LYRM1, ST6GALNAC6, FAM193B, NIPSNAP2, ZNF566, WBP11, ABCD3, DROSHA, UBAP2, STX18, CEP250, SCN7A, RCAN1, RDX,
ZNF711, LOC105373766, NAA15, MTMR6, EIF2AK4, DPYSL3, CLCC1, EIPR1, MTCL2, YBX1, CYTH1, MED14, CALU, NCLN, SLC6A16, JAG1, BRD8, SCML1, TFB1M, KLHDC2, KSR1, PHOSPHO2-KLHL23, PACS2, GOLGA3, GK5,
STAT5B, NUDT5, CDC16, ANKRD50, ARL5A, DRG1, LOC105370499, SEC31B, SLF2, LOC105373738, ADCK1, CSGALNACT2, DTX1, SNX1, COL4A3, PTPRF, ADARB2-AS1, NAE1, DCUN1D3, LOC105369163, PPWD1, CTSD, PCBP4, CREB3L2, LOC101929356,
WDR47, INPP1, IP6K2, RBM11, CPNE3, ZNF789, SPATA6L, TRNAU1AP, LOC105379068, ADAP1, ACVR1, LRRC40, NACC2, DCBLD2, MTHFR, GSG1L, NT5C3A, ATN1, TGFB2, ASRGL1, MRPS9, BBS4, LOC101928818, LOC101928451, TPM1,
XIAP, CD2AP, LOC100506393, AK3, TNRC18, GOT2, TMEM248, CC2D1A, GPR107, MAPRE3, CPNE5, ARL6IP6, UBA1, SLC25A43, LPCAT1, RIMKLB, TALDO1, PIANP, LDAH, CRMP1, GPR176, CYP51A1, KCNK3, CLHC1, HIPK2,
SLC10A7, FBXL3, ADAR, LOC642852, ZC4H2, CAMSAP3, CDO1, SMARCD3, HSD17B11, FDFT1, CEP97, LOC105374584, RAB2B, AGK, LOC105373216, UBE2J1, GOLPH3L, KCNC4, CDK5RAP2, FAM117B, USP13, SRSF3, LOC145783, CTPS2, STXBP3,
PCMTD2, PSMG4, C2CD2L, N4BP1, LINC00674, NUP93, FLRT1, LOC105374013, FAAH, SARM1, NME4, RNF216P1, RDH11, FAM120A2P, DNAJB2, ZMIZ2, CIPC, CTNNBL1, MSMO1, B4GALNT4, FBXO17, KLHL9, SH2B1, IRS1, RSBN1,
SARNP, SYT9, GTF2B, TIMM13, FLVCR1, NADK, LOC441204, SMURF2, ZNF75D, HMGN1, PITPNM3, MAD1L1, LOC440300, TMED5, PRDX2, SYT17, USP39, MGST2, ARSF, ARFIP1, TNK2, ITGA3, ARRB1, MKKS, LSS,
LRCH2, MORN4, CAND2, LETR1, BTBD6, PCCB, LOC100507534, BRWD3, LRP1, LOC100129620, SMIM14, RNF217, BDNF-AS, WDR44, HSDL2, GABRG1, IFT46, KYAT3, LOC105369942, ZNF283, BBS2, SC5D, RPN1, TPD52L2, RNASET2,
RAB9A, RPS11, EIF4G1, TAPT1-AS1, COLGALT1, EGLN1, HCFC2, LOC105379067, RARS2, SLC35G2, FANCC, LOC100996724, SGCB, TMEM94, WWP1, ZFR2, ZNF736, TAOK2, NEB, C1orf35, CPB2-AS1, LINC00472, UBXN7, QSOX2, CGGBP1,
GNB4, LOC101929231, MRPS25, MMP24, ACBD5, MACROD1, SYNRG, PTDSS2, DPYSL5, CELF6, MSANTD4, HHIPL1, MIR646HG, RPS3, EIF2AK2, SAMD4B, ZFYVE1, GPD2, SERPINB6, CDC37L1, PHC1, SUGT1, UBXN2A, TAMM41, TDRD7,
UBE2Q2P16, TRIM28, PDXP, NPLOC4, THRA, TRAFD1, DUSP12, LOC100288798, DONSON, APMAP, BCOR, CBX6, SQSTM1, CYB5B, ACVR2B, AMPD2, HIBCH, TP53I11, TMEM64, RRP1B, HDAC5, TSTD3P, SLC49A4, ZNF334, PAQR7,
NT5DC3, TMEM161B, TOR1B, PAK1IP1, LOC101928704, RCHY1, LMBR1L, LARP4, SLC66A2, TPGS2, PDHB, COPB1, EFCAB14, RAB8B, EPS8, MATCAP2, TMEM179, CPSF4, ENHO, SLCO5A1, SRSF12, PPP4R1, ZNF160, SMIM17, NSUN6,
ARHGAP17, SLC25A13, LPCAT2, BCAS2, AFG2A, ECD, UBAP1, SNHG6, PHF12, GET1, C14orf132, SELENOS, PIGF, GNAI3, WDR5, OSTM1, PITHD1, CADM3, LINC03124, HTRA1, TDRP, RPS6, IGLON5, FAM174B, LOC100996723,
CPNE1, AP1M1, ACAT1, RSRC2, WAPL, LOC105373657, PLXNC1, IFITM10, SIAH1, DOK5, SEC61A2, LAMA5, PPFIBP2, USP3, ILF3, GTPBP6, GYG1, THTPA, CEP162, DIDO1, CREBL2, SGSM2, LOC101930332, CCP110, CASC3,
ALKBH1, SEMA6C, TIPE3, CRIPT, PDCD2, SRM, FNTA, PHF10, BAIAP3, NUP160, SUSD1, TACC2, SNAP23, SEC14L1, NAGK, GINM1, CGRRF1, ITGA9-AS1, BCR, RXRA, CBL, NRXN2, EVA1C, XK, SLC16A14,
IFT74, AP3D1, LOC105378672, RNF41, STAG2, LOC105373659, LOC105378747, CALR, SPAST, HSD17B7P2, ABRAXAS2, CDKL2, PBX4, ADNP2, ELOA, SEZ6L2, EXD3, ABCC1, OSBPL11, ARL17B, SCML2, CCNH, MANBAL, PISD, CNR1,
SF3B3, CCDC90B, USP16, ZNF516, MIR9-1HG, ATF7, DYNLT1, HID1, LOC283856, HPF1, RGMB, FLNA, WDR11-DT, IPMK, TMEM209, ELOVL5, NAA38, LINC01138, MAVS, ZNF568, LOC105378663, RBM41, TPP1, FASN, CDC25B,
LRRC39, FADS1, NRBP2, MVD, DTX4, ZNF587B, POLR3E, HIF1A, CFAP43, TM7SF2, IARS2, STRIP1, OSGEP, ZCCHC14, POT1, LOC102723409, TRPC4AP, GNS, NCOA3, HNRNPUL1, CCT4, CYP2R1, PRRC2A

Down-regulated or lower (20):
CACNA1A, CDH10, CELF2, EML5, EXT1, FAM135B, GABBR2, HCN1, LOC101926941, MCTP1, NFIX, OSBPL6, PBX1, PCDH7, PTPRD, RAPGEF5, SOX5, SYBU, TMEM132B, TMEM132D

Set: Human Inh L1-2 VIP WNT4
